Organism: Candida dubliniensis CD36
Source: Gene Ontology annotations
Aspect: molecular function
Evidence codes: IEA electronic annotation

Genes annotated directly (2):
- CAP1 (DNA-binding transcription factor): enables, IEA
- MTLALPHA1 (putative MTL alpha 1): enables, IEA

GO term: DNA binding, bending
The activity of binding selectively and non-covalently to and distorting the original structure of DNA, typically a straight helix, into a bend, or increasing the bend if the original structure was intrinsically bent due to its sequence.
Identifier: GO:0008301
Synonyms: DNA bending activity; DNA bending involving DNA binding
Parent terms: is a DNA binding
